Organism: Homo sapiens
Source: Rat Genome Database disease ontology annotations
Evidence codes: EXP inferred from experiment; IAGP association of genotype and phenotype; IEP expression pattern; ISO sequence orthology; ISS sequence or structural similarity

Genes annotated directly (14):
- ATP1A1 (ATPase Na+/K+ transporting subunit alpha 1): EXP from CTD PMID:23416519
- ATP2B3 (ATPase plasma membrane Ca2+ transporting 3): EXP from CTD PMID:23416519
- CACNA1D (calcium voltage-gated channel subunit alpha1 D): EXP from CTD PMID:23913001
- CACNA1H (calcium voltage-gated channel subunit alpha1 H): IAGP from ClinVar; IAGP from ClinVar PMID:25741868; IAGP from ClinVar PMID:28492532
- CFTR (CF transmembrane conductance regulator): IAGP from ClinVar PMID:1284541
- CLCN2 (chloride voltage-gated channel 2): EXP from CTD PMID:29403012; IAGP from ClinVar; IAGP from ClinVar PMID:25741868
- CYBB (cytochrome b-245 beta chain): ISO PMID:16373592
- CYP11B1 (cytochrome P450 family 11 subfamily B member 1): EXP from CTD PMID:11085685; IAGP PMID:1731223
- CYP11B2 (cytochrome P450 family 11 subfamily B member 2): EXP from CTD PMID:11085685; IAGP PMID:1731223
- DRD2 (dopamine receptor D2): ISS from MouseDO
- HSD11B2 (hydroxysteroid 11-beta dehydrogenase 2): IAGP from ClinVar PMID:17576681
- NR3C1 (nuclear receptor subfamily 3 group C member 1): ISS from MouseDO
- REN (renin): IEP PMID:15080782
- SERPINA1 (serpin family A member 1): ISO PMID:15475529

Further genes annotated to more specific terms (16):
ARMC5, BSND, CASR, CLCNKA, CLCNKB, GCGR, GNAS, HBD, KCNJ1, KCNJ5, KDM1A, LOC106799833, MAGED2, SATB1, SLC12A1, SLC12A3

Disease: primary hyperaldosteronism
An adrenal gland hyperfunction disease that results in the overproduction of aldosterone by the adrenal glands.
Identifier: DOID:446
Synonyms: aldosteronism; hyperaldosteronism; primary aldosteronism
Parent terms: is a adrenal gland hyperfunction
Child terms with annotated genes: familial hyperaldosteronism (4); ACTH-independent macronodular adrenal hyperplasia (4); glucocorticoid-remediable aldosteronism (4); Bartter disease (9); Primary Aldosteronism, Seizures, and Neurologic Abnormalities (1)
